# purine-rich negative regulatory element binding

Organism: Xenopus laevis
Source: Gene Ontology annotations
Aspect: molecular function
Evidence codes: IEA electronic annotation

Binding to a 30-bp purine-rich negative regulatory element; the best characterized such element is found in the first intronic region of the rat cardiac alpha-myosin heavy chain gene, and contains two palindromic high-affinity Ets-binding sites (CTTCCCTGGAAG). The presence of this element restricts expression of the gene containing it to cardiac myocytes.

Genes annotated directly: enables, IEA (4):
- pura.L (purine-rich element binding protein A L homeolog)
- purb.L (purine-rich element binding protein B L homeolog)
- purb.S (purine-rich element binding protein B S homeolog)
- purg.L (purine-rich element binding protein G L homeolog)

Identifier: GO:0032422
Parent terms: is a transcription cis-regulatory region binding
